Organism: Mus musculus (genes given as human orthologs)
Source: Harmonizome dataset MPO Gene-Phenotype Associations
Set type: phenotype
Association: gene-phenotype associations from phenotyping studies of knockout mice
Measurement: association by various assays depending on phenotype

Genes (23):
- CFC1 (cryptic, EGF-CFC family member 1)
- RERE (arginine-glutamic acid dipeptide repeats)
- TBX1 (T-box transcription factor 1)
- PAX3 (paired box 3)
- HOXA1 (homeobox A1)
- KAT6A (lysine acetyltransferase 6A)
- ALDH1A2 (aldehyde dehydrogenase 1 family member A2)
- GBX2 (gastrulation brain homeobox 2)
- ECE1 (endothelin converting enzyme 1)
- VEGFA (vascular endothelial growth factor A)
- VANGL2 (VANGL planar cell polarity protein 2)
- EYA1 (EYA transcriptional coactivator and phosphatase 1)
- EDN1 (endothelin 1)
- CITED2 (Cbp/p300 interacting transactivator with ED-rich tail 2)
- CRKL (CRK like proto-oncogene, adaptor protein)
- PLXND1 (plexin D1)
- TGFB2 (transforming growth factor beta 2)
- CHRD (chordin)
- SEC24B (SEC24 homolog B, COPII component)
- TFAP2A (transcription factor AP-2 alpha)
- FBLN1 (fibulin 1)
- EDNRA (endothelin receptor type A)
- FGF19 (fibroblast growth factor 19)

Set: abnormal right subclavian artery morphology
any structural anomaly of the artery that normally extends from the brachiocephalic artery to the right side of the body (Mammalian Phenotype Ontology, MP_0010487)
Link: http://www.informatics.jax.org/searches/Phat.cgi?id=MP:0010487
